Organism: Homo sapiens
Source: Rat Genome Database disease ontology annotations
Evidence codes: ISO sequence orthology

Genes annotated directly (3):
- CAV1 (caveolin 1): ISO PMID:18759267
- SERPINE1 (serpin family E member 1): treatment, ISO PMID:26414805
- STAT4 (signal transducer and activator of transcription 4): ISO PMID:21360510

Disease: Dermal Fibrosis
A pathological condition where fibrous connective tissue invades the skin, usually as a consequence of inflammation or other injury.
Identifier: DOID:9004874
Parent terms: is a skin disease; is a Fibrosis
